GO term: meiotic spindle formation (spindle phase two)
Species: Candidozyma auris
Database: Gene Ontology annotations
Description: The spindle organization process in which the spindle is maintained at a constant length during meiotic metaphase.
Identifier: GO:0140642
Parent terms: is a meiotic spindle assembly
Aspect: biological process
Evidence codes: IEA electronic annotation

Genes annotated directly (1):
- B9J08_003034: acts upstream of or within, IEA
